# arrhythmogenic right ventricular dysplasia 11

Organism: Mus musculus
Source: Alliance of Genome Resources disease annotations
Evidence codes: IEA electronic annotation

An arrhythmogenic right ventricular dysplasia that has material basis in heterozygous mutation in the desmocollin-2 gene (DSC2) on chromosome 18q.

Associated genes (1):
- Dsc2 (desmocollin 2): implicated via orthology, IEA based on DSC2 (Hsa)

Identifier: DOID:0110082
Synonyms: ARRHYTHMOGENIC RIGHT VENTRICULAR CARDIOMYOPATHY, TYPE 11; ARVC11; ARVD11; familial arrhythmogenic right ventricular dysplasia 11; familial arrhythmogenic right ventricular dysplasia 11, and mild palmoplantar keratoderma with or without woolly hair; familial arrhythmogenic right ventricular dysplasia 11, with mild palmoplantar keratoderma and woolly hair
Parent terms: is a arrhythmogenic right ventricular cardiomyopathy
